# GO0010718 positive regulation of epithelial to mesenchymal transition

Organism: Rattus norvegicus
Source: miEAA, miRWalk GO mature

microRNAs (6):
- rno-miR-133a-3p
- rno-miR-146a-5p
- rno-miR-23b-3p
- rno-miR-29a-3p
- rno-miR-29b-3p
- rno-miR-34a-5p
